Organism: Homo sapiens
Source: ChEA3 tissue library, prostate
Content: genes co-expressed with the factor in samples of this tissue

Co-expressed genes (300):
RP11-434C1.6, RP11-393N21.1, OR52B4, Z98941.1, OR4V1P, VN1R64P, RP11-302K17.4, MTND6P25, CTD-2593A12.4, VN1R10P, RP11-180I4.1, DEFB105B, TBC1D3P4, RP1-274L7.3, KRTAP19-6, AC011998.4, RP11-241N4.2, AKAIN1, CTB-186H2.2, SIGLEC30P, RP11-312B18.1, RCC2P3, OR2M3, OR7D4, TRAV7,
RP5-947P14.2, RP11-1396O13.22, RP11-769N21.2, CASP3P1, RP11-622J9.1, SLC9B1P1, IGLVV-66, RP11-795A2.3, OR5AL2P, RPL13AP, RP11-864G5.8, COX6CP4, RP11-329N22.2, RP11-432M8.10, GLRA4, SLC5A4P1, RP11-146D12.5, AC016700.4, TRAV9-1, RP11-131J4.12, RPP40P2, RP11-5P18.3, ASH2LP1, RP1-249C1.1, KATNBL1P5,
RP11-182E14.1, RP5-1119A7.11, ECM1P1, RPL19P18, RP1-232L24.4, OR9I1, KRTAP10-4, RP11-266I3.9, RP11-1081L13.3, RP11-434D2.11, ZNF92P1Y, MTCO3P40, CTD-2613O8.1, FMO11P, KRTAP4-8, KRT33B, ADAM20P3, OR2H4P, WI2-88277B6.1, CCER1, ELOCP12, ELOCP6, RP11-325K19.3, RP11-412B14.2, RP11-348A7.1,
SLC17A1, RP6-149D17.1, CH17-128G5.1, RP11-14J7.7, RP11-366M4.18, TRAJ20, PRSS59P, NUP210P1, ELL2P3, AC005351.1, CCR12P, AC008069.2, MAPK6P2, RP11-216N14.10, RP11-56P9.11, CTB-179I1.2, CTC-499B15.1, MTATP6P24, CDC50CP, GIP, RP11-362I1.2, PRKACG, RP11-128A6.3, CTC-339O9.2, RP11-357J22.1,
ART2BP, RP11-306I1.1, CSN1S2AP, SLC25A5P9, MTND4P18, CXorf51A, LL22NC03-84E4.13, FAM25C, RP11-60E8.3, AC007136.1, DNTT, ASNSP3, CTC-329H14.1, RP11-466J24.1, RP11-719K4.3, OR1S2, SOCS5P1, CTD-2343P13.1, POM121L10P, RP11-51L5.4, RPS10P18, PPP1R26P4, PRM3, AC005822.1, RP1-20N18.10,
ABCB10P4, SINHCAFP2, RP11-325M4.2, RPSAP57, OR4C13, RP6-186E3.1, BASP1P1, LCE1C, AC005008.3, LA16C-60G3.5, CACNG1, RP11-756G12.1, RP11-345I18.6, OR4F8P, SAPCD2P2, LCE3E, MTATP6P29, OR2T7, RP11-560O20.1, RP11-96J19.1, RP11-339B21.8, CTD-3141N22.1, RP11-417N10.5, SIGLECL1, RPL31P40,
OR4E1, ZNF444P1, RPL32P33, AK6P2, AL590763.16, OR5F2P, RP13-395E19.4, RP11-502M1.1, RPL7AP3, RP5-859I17.3, H2AZP5, RP11-108N13.1, TMPOP1, RP11-49I11.3, RP4-612C19.2, KCTD9P6, RP11-107C16.2, CHORDC2P, RP11-3K24.2, OR9N1P, OTOP1, RP11-809H16.3, PRODH2, RP11-345J4.6, OR9A3P,
CHCHD2P8, KRT35, PHB1P8, STK25P1, IL9RP2, AC144838.2, AC009133.22, RPL31P57, RP11-468N14.09, ANKRD30BP1, RP11-174E22.2, GAST, PRUNE1P1, VN2R3P, RP11-14N4.1, MTCO2P20, RPS3AP23, CLECL1, AC007790.4, OTX2, RP11-161H23.8, KYNUP2, KRT18P2, AC009091.1, RP5-1052M9.1,
TMEM235, FAM209B, OR7E23P, NPIPB1P, RP11-1H8.4, RP11-848P1.7, CFAP77, CTC-479C5.11, RPS29P26, MICOS10P2, TBC1D3P2, RP11-203F10.1, MTND4P7, RP11-80I15.1, RAD23BP3, CIB3, KRT18P36, RP11-476J6.1, AVP, RP11-404E12.1, TRAJ37, RP11-791G16.5, U66059.29, RPL7P46, RP11-325O24.1,
RP11-164N20.2, MESTP4, Z69890.1, RP11-50O21.1, PRH1, HTR3D, GMFBP1, LKAAEAR1, INS-IGF2, C1QL1P1, CTD-2089O24.2, LCE3D, LDHAL6DP, CH17-219N22.1, AC128677.3, TRBV6-8, RPS26P24, RP11-122L4.2, RP1-102E24.9, AC017080.1, RP11-1036F1.1, TRIM51JP, CUL4AP1, ALG1L5P, RP11-450H5.4,
CTD-3073N11.5, RP11-90P16.2, LLPHP1, CRPP1, RP11-629B11.4, CTD-2576D5.2, TXNP3, TRBV25-1, CTC-457E21.10, ACTR3BP2, AC144838.3, RP11-983C2.1, RPL12P22, OR11H2, RP11-170L3.7, OR52B2, FBP2P1, HSFX2, UBE2Q2P4Y, UBE2Q2P5Y, RP11-411G7.2, TRAJ30, AC007967.2, SSU72L1, ZNF971P,
TRAV12-2, SSU72L2, RP11-927P21.12, TRAV21, LL0XNC01-105G4.3, RP11-1094M14.8, RP11-535N6.2, RP11-93O17.1, OR10S1, RP5-930J4.5, RP11-346J10.3, OR5H5P, LBX1, TRAV16, RP5-1163L11.2, RP11-25J3.2, KLF17P1, CTC-344H19.6, SUB1P3, AP1B1P2, AKR1C5P, CLEC10A, SAMD11P1, RP11-15E1.6, TRAJ45

Transcription factor: DPRX (divergent-paired related homeobox)
